IMATINIB
Homo sapiens, Enrichr library DGIdb Drug Targets 2024

Set type: protein targets of a drug or compound
Resource: https://dgidb.org/

Genes (62):
NF2 TAOK1 GSTT1 CYP2B6 ABCG2 BIRC5 NTRK1 SMAD3 FIP1L1 KIT SFN PTEN PDGFB DDR1 CD274 ARID5B PDGFRA RET SLC2A4 RUNDC3B LCK ABL2 CYP2F1 MAPK10 UGT2A1
JAK2 ABL1 LYN RCSD1 PRKCH NQO2 CLK4 MYC SLC19A1 FRK CTNNB1 IRAK1 BCR ABCC4 CSF1R CYP3A4 EYA2 ABCB1 IKZF1 EGFR FLT3 ABI1 BRAF YES1 ABCA3
ALK KRAS CSF3R CD40LG BCL2L11 NF1 SLCO1A2 CYP3A5 ULK3 ABCB4 ATIC PDGFRB
